XXbac-BPG181M17.6
Homo sapiens, miEAA, NPInter mature

microRNAs (28):
hsa-miR-1249-3p hsa-miR-129-5p hsa-miR-132-3p hsa-miR-143-3p hsa-miR-149-3p hsa-miR-21-3p hsa-miR-212-5p hsa-miR-216a-3p hsa-miR-223-3p hsa-miR-296-3p hsa-miR-3064-3p hsa-miR-3184-3p hsa-miR-346 hsa-miR-370-3p hsa-miR-371a-3p hsa-miR-409-5p hsa-miR-423-5p hsa-miR-431-5p hsa-miR-4770 hsa-miR-491-3p hsa-miR-495-3p hsa-miR-501-3p hsa-miR-502-5p hsa-miR-5688 hsa-miR-590-3p
hsa-miR-6088 hsa-miR-6504-3p hsa-miR-744-3p
